GO term: 3-hydroxybutyrate dehydrogenase activity
Species: Macaca mulatta
Database: Gene Ontology annotations
Description: Catalysis of the reaction: (R)-3-hydroxybutanoate + NAD+ = acetoacetate + H+ + NADH.
Identifier: GO:0003858
Parent terms: is a oxidoreductase activity, acting on the CH-OH group of donors, NAD or NADP as acceptor
Aspect: molecular function
Evidence codes: IBA biological aspect of ancestor; IEA electronic annotation

Genes annotated directly (2):
- BDH2 (3-hydroxybutyrate dehydrogenase 2): enables, IBA; IEA
- BDH1 (3-hydroxybutyrate dehydrogenase 1): enables, IEA; IBA
